Organism: Gallus gallus
Source: Gene Ontology annotations
Aspect: cellular component
Evidence codes: IEA electronic annotation

Genes annotated directly (3):
- CCN3 (cellular communication network factor 3): located in, IEA
- CYR61 (cysteine rich angiogenic inducer 61): located in, IEA
- WISP1 (WNT1 inducible signaling pathway protein 1): located in, IEA

Further genes annotated to more specific terms (30):
- A0A8V0Y7C6
- A0A8V1AHK9
- COL6A1 (collagen type VI alpha 1 chain)
- ELN (elastin)
- EMILIN2 (elastin microfibril interfacer 2)
- EMILIN3 (elastin microfibril interfacer 3)
- FBLN2 (fibulin 2)
- FBLN5 (fibulin 5)
- FBN1 (fibrillin 1)
- FBN2 (fibrillin 2)
- FBN3 (fibrillin 3)
- HSPG2 (heparan sulfate proteoglycan 2)
- LTBP1 (latent transforming growth factor beta binding protein 1)
- LTBP2 (latent transforming growth factor beta binding protein 2)
- MATN1 (matrilin 1, cartilage matrix protein)
- MATN2 (matrilin 2)
- MATN3 (matrilin 3)
- MATN4 (matrilin 4)
- MFAP1 (microfibrillar associated protein 1)
- MFAP2 (microfibrillar associated protein 2)
- MFAP5 (microfibrillar associated protein 5)
- MMRN1 (multimerin 1)
- NID1 (nidogen 1)
- TGFBI (transforming growth factor beta induced)
- THBS1 (thrombospondin 1)
- THBS2 (thrombospondin 2)
- THSD4 (thrombospondin type 1 domain containing 4)
- TNC (tenascin C)
- TNN (tenascin N)
- TNR (tenascin R)

GO term: non-collagenous component of interstitial matrix
The non-collagenous component of interstitial extracellular matrices, including glycoprotein like fibronectin and elastin.
Identifier: GO:0140149
Parent terms: is a external encapsulating structure; part of solid phase of interstitial matrix
Child terms with annotated genes: elastic fiber (21); tenascin complex (3); matrilin complex (4); thrombospondin complex (2)
